# PMC5356839-oncotarget-08-2758.nxml--UP REGULATED GENES IN MPM

Organism: Homo sapiens
Source: Enrichr library Rummagene signatures
Set type: gene sets mined from supplementary tables of open-access papers
Resource: https://rummagene.com/

Labelled up (60):
- ADAMTS8 (ADAM metallopeptidase with thrombospondin type 1 motif 8)
- ASS1 (argininosuccinate synthase 1)
- AURKA (aurora kinase A)
- BIRC5 (baculoviral IAP repeat containing 5)
- BUB1 (BUB1 mitotic checkpoint serine/threonine kinase)
- CCNB1 (cyclin B1)
- CCNB2 (cyclin B2)
- CCNO (cyclin O)
- CDH1 (cadherin 1)
- CDH11 (cadherin 11)
- CDK1 (cyclin dependent kinase 1)
- CDK7 (cyclin dependent kinase 7)
- CENPF (centromere protein F)
- CFB (complement factor B)
- CHEK1 (checkpoint kinase 1)
- CLDN15 (claudin 15)
- CTNNA1 (catenin alpha 1)
- CXADR (CXADR cell adhesion molecule)
- DNMT3A (DNA methyltransferase 3 alpha)
- DSP (desmoplakin)
- EGFR (epidermal growth factor receptor)
- EIF4G1 (eukaryotic translation initiation factor 4 gamma 1)
- FANCI (FA complementation group I)
- GALNT7 (polypeptide N-acetylgalactosaminyltransferase 7)
- HEG1 (heart development protein with EGF like domains 1)
- IFITM1 (interferon induced transmembrane protein 1)
- IFITM3 (interferon induced transmembrane protein 3)
- ITGA3 (integrin subunit alpha 3)
- ITGB4 (integrin subunit beta 4)
- KRT5 (keratin 5)
- LAMA3 (laminin subunit alpha 3)
- LGALS3BP (galectin 3 binding protein)
- MAD2L1 (mitotic arrest deficient 2 like 1)
- MAGED1 (MAGE family member D1)
- MCM2 (minichromosome maintenance complex component 2)
- MCM4 (minichromosome maintenance complex component 4)
- MICAL2 (microtubule associated monooxygenase, calponin and LIM domain containing 2)
- MKI67 (marker of proliferation Ki-67)
- MMP10 (matrix metallopeptidase 10)
- MMP3 (matrix metallopeptidase 3)
- MSLN (mesothelin)
- NDC80 (NDC80 kinetochore complex component)
- NME1-NME2 (NME1-NME2 readthrough)
- NME2 (NME/NM23 nucleoside diphosphate kinase 2)
- NME2P1 (NME2 pseudogene 1)
- NMU (neuromedin U)
- PAK4 (p21 (RAC1) activated kinase 4)
- PCNA (proliferating cell nuclear antigen)
- PKM (pyruvate kinase M1/2)
- PLK1 (polo like kinase 1)
- PLK2 (polo like kinase 2)
- RAD21 (RAD21 cohesin complex component)
- SMARCA4 (SWI/SNF related BAF chromatin remodeling complex subunit ATPase 4)
- SULF1 (sulfatase 1)
- TIMP3 (TIMP metallopeptidase inhibitor 3)
- TNPO2 (transportin 2)
- TOP2A (DNA topoisomerase II alpha)
- UBE2T (ubiquitin conjugating enzyme E2 T)
- VEGFA (vascular endothelial growth factor A)
- XPOT (exportin for tRNA)

Study: PMC5356839
